# potassium:chloride symporter activity

Organism: Sus scrofa
Source: Gene Ontology annotations
Aspect: molecular function
Evidence codes: IBA biological aspect of ancestor; IEA electronic annotation

Enables the transfer of a solute or solutes from one side of a membrane to the other according to the reaction: K+(out) + Cl-(out) = K+(in) + Cl-(in).

Genes annotated directly (6):
- SLC12A6 (solute carrier family 12 member 6): enables, IEA
- SLC12A9 (solute carrier family 12 member 9): enables, IBA
- SLC12A4 (solute carrier family 12 member 4): enables, IEA
- SLC12A8 (solute carrier family 12 member 8): enables, IBA
- SLC12A7 (solute carrier family 12 member 7): enables, IEA; IBA
- SLC12A5 (solute carrier family 12 member 5): enables, IEA; IBA

Further genes annotated to more specific terms (3):
SLC12A1, SLC12A2, SLC12A3

Identifier: GO:0015379
Parent terms: is a potassium ion transmembrane transporter activity; is a chloride:monoatomic cation symporter activity
Child terms with annotated genes: sodium:potassium:chloride symporter activity (3)
